Organism: Homo sapiens
Source: Harmonizome dataset Phosphosite Textmining Biological Term Annotations
Set type: biological term
Association: protein-biological term associations by occurrence of biological term in abstracts of publications describing phosphosite on protein
Measurement: association by text-mining

Genes (74):
- MRTFA (myocardin related transcription factor A)
- PAK4 (p21 (RAC1) activated kinase 4)
- WBP2 (WW domain binding protein 2)
- PXN (paxillin)
- MAPK3 (mitogen-activated protein kinase 3)
- AKT1 (AKT serine/threonine kinase 1)
- MUC1 (mucin 1, cell surface associated)
- MAPK8 (mitogen-activated protein kinase 8)
- MAP2K4 (mitogen-activated protein kinase kinase 4)
- CDK1 (cyclin dependent kinase 1)
- RB1 (RB transcriptional corepressor 1)
- PRKRA (protein activator of interferon induced protein kinase EIF2AK2)
- SNAI1 (snail family transcriptional repressor 1)
- SRSF1 (serine and arginine rich splicing factor 1)
- NEK6 (NIMA related kinase 6)
- FOXO3 (forkhead box O3)
- H2AX (H2A.X variant histone)
- PTK2 (protein tyrosine kinase 2)
- MMP14 (matrix metallopeptidase 14)
- IRS1 (insulin receptor substrate 1)
- PIK3R1 (phosphoinositide-3-kinase regulatory subunit 1)
- RPS6KB1 (ribosomal protein S6 kinase B1)
- BAD (BCL2 associated agonist of cell death)
- EIF3H (eukaryotic translation initiation factor 3 subunit H)
- RAF1 (Raf-1 proto-oncogene, serine/threonine kinase)
- GSK3B (glycogen synthase kinase 3 beta)
- CDK2 (cyclin dependent kinase 2)
- SRC (SRC proto-oncogene, non-receptor tyrosine kinase)
- PRKCZ (protein kinase C zeta)
- CCDC50 (coiled-coil domain containing 50)
- MAPK14 (mitogen-activated protein kinase 14)
- RALB (RAS like proto-oncogene B)
- PLCG1 (phospholipase C gamma 1)
- MAPK1 (mitogen-activated protein kinase 1)
- H3C1 (H3 clustered histone 1)
- PDPK1 (3-phosphoinositide dependent protein kinase 1)
- DYNLL1 (dynein light chain LC8-type 1)
- ESR1 (estrogen receptor 1)
- TNS3 (tensin 3)
- GRB7 (growth factor receptor bound protein 7)
- PTEN (phosphatase and tensin homolog)
- RHOU (ras homolog family member U)
- PAK1 (p21 (RAC1) activated kinase 1)
- STAT3 (signal transducer and activator of transcription 3)
- MAPK9 (mitogen-activated protein kinase 9)
- PEAK1 (pseudopodium enriched atypical kinase 1)
- PPP2CA (protein phosphatase 2 catalytic subunit alpha)
- CSF1R (colony stimulating factor 1 receptor)
- PPP2R5C (protein phosphatase 2 regulatory subunit B'gamma)
- RUNX2 (RUNX family transcription factor 2)
- RPS6KA1 (ribosomal protein S6 kinase A1)
- BECN1 (beclin 1)
- GSK3A (glycogen synthase kinase 3 alpha)
- MAP2K1 (mitogen-activated protein kinase kinase 1)
- EGFR (epidermal growth factor receptor)
- FLT4 (fms related receptor tyrosine kinase 4)
- MYC (MYC proto-oncogene, bHLH transcription factor)
- IGF1R (insulin like growth factor 1 receptor)
- TP53 (tumor protein p53)
- BRAF (B-Raf proto-oncogene, serine/threonine kinase)
- PTPN11 (protein tyrosine phosphatase non-receptor type 11)
- JUN (Jun proto-oncogene, AP-1 transcription factor subunit)
- RPS6 (ribosomal protein S6)
- BCAR1 (BCAR1 scaffold protein, Cas family member)
- ERBB2 (erb-b2 receptor tyrosine kinase 2)
- PTK2B (protein tyrosine kinase 2 beta)
- IFI16 (interferon gamma inducible protein 16)
- PRKD1 (protein kinase D1)
- WWOX (WW domain containing oxidoreductase)
- ITGB3BP (integrin subunit beta 3 binding protein)
- CAV1 (caveolin 1)
- GJA1 (gap junction protein alpha 1)
- STAT1 (signal transducer and activator of transcription 1)
- PAK2 (p21 (RAC1) activated kinase 2)

Set: anchorage-independent
